Relations of Homo sapiens TMPRSS12 in curated interaction databases, through Pathway Commons

TMPRSS12 interacts with ABCA3 (IntAct/BioGRID) [PMID 28514442, 33961781]; ALG9 (IntAct/BioGRID) [PMID 28514442, 33961781]; AMIGO1 (IntAct/BioGRID) [PMID 28514442]; BRCA1 (BioGRID) [PMID 25184681]; CLPTM1 (BioGRID) [PMID 33961781]; DPY19L4 (IntAct/BioGRID) [PMID 28514442, 33961781]; FAM234A (BioGRID) [PMID 33961781]; FZD2 (IntAct/BioGRID) [PMID 28514442]; FZD6 (IntAct/BioGRID) [PMID 28514442, 33961781]; GNB2 (IntAct/BioGRID) [PMID 28514442]; NPC1 (BioGRID) [PMID 33961781]; PIGB (IntAct/BioGRID) [PMID 28514442, 33961781]; PKD2 (IntAct/BioGRID) [PMID 28514442, 33961781]; POMT1 (IntAct/BioGRID) [PMID 28514442, 33961781]; SIDT2 (IntAct/BioGRID) [PMID 28514442, 33961781]; SLC47A1 (IntAct/BioGRID) [PMID 28514442, 33961781]; SNCA (IntAct/BioGRID) [PMID 28514442, 33961781]; SNX6 (BioGRID) [PMID 33961781]; SOAT1 (IntAct/BioGRID) [PMID 28514442, 33961781]; TMPPE (IntAct/BioGRID) [PMID 28514442]; VRK1 (BioGRID) [PMID 33961781]; ZMPSTE24 (IntAct/BioGRID) [PMID 28514442].